# Decreased Miniature Inhibitory Postsynaptic Current Amplitude MP:0014385

Organism: Mus musculus
Source: Enrichr library MGI Mammalian Phenotype Level 4 2024
Set type: genes associated with a phenotype
Resource: http://www.informatics.jax.org/

Genes (13):
Arhgap32, Baiap3, Chd8, Fgf13, Gabra1, Gabrg2, Glra1, Lhfpl4, Nbea, Nlgn2, Slc6a5, Slc9a9, Trim3
